B CELL DEFICIENCY
Homo sapiens, Enrichr library Jensen DISEASES Curated 2025

Set type: genes associated with a disease
Resource: http://diseases.jensenlab.org/

Genes (19):
- CD40LG (CD40 ligand)
- IKZF1 (IKAROS family zinc finger 1)
- MS4A1 (membrane spanning 4-domains A1)
- CD81 (CD81 molecule)
- PRKCD (protein kinase C delta)
- SAA2 (serum amyloid A2)
- CD19 (CD19 molecule)
- STAT3 (signal transducer and activator of transcription 3)
- TNFRSF13B (TNF receptor superfamily member 13B)
- ZNF341 (zinc finger protein 341)
- NFKB1 (nuclear factor kappa B subunit 1)
- BTK (Bruton tyrosine kinase)
- NFKB2 (nuclear factor kappa B subunit 2)
- IL21 (interleukin 21)
- CR2 (complement C3d receptor 2)
- LRBA (LPS responsive beige-like anchor protein)
- TNFRSF13C (TNF receptor superfamily member 13C)
- ICOS (inducible T cell costimulator)
- SAA1 (serum amyloid A1)
